Organism: Macaca mulatta
Source: Gene Ontology annotations
Aspect: molecular function
Evidence codes: IBA biological aspect of ancestor; IEA electronic annotation

Genes annotated directly (6):
- MED1 (mediator complex subunit 1): enables, IEA
- TACC1 (transforming acidic coiled-coil containing protein 1): enables, IEA
- ASXL2 (ASXL transcriptional regulator 2): enables, IBA; IEA
- ASXL3 (ASXL transcriptional regulator 3): enables, IBA
- PRMT2 (protein arginine methyltransferase 2): enables, IEA
- ASXL1 (ASXL transcriptional regulator 1): enables, IBA

GO term: peroxisome proliferator activated receptor binding
Binding to a peroxisome proliferator activated receptor, alpha, beta or gamma.
Identifier: GO:0042975
Synonyms: PPAR binding
Parent terms: is a signaling receptor binding
